Organism: Drosophila melanogaster
Source: Alliance of Genome Resources curated wild-type expression

Genes expressed here (4):
- Gr23a (Gustatory receptor 23a): (third instar larval stage, in situ reporter) PMID:27486388
- Gr2a (Gustatory receptor 2a): (third instar larval stage, in situ reporter) PMID:27486388
- Gr57a (Gustatory receptor 57a): (third instar larval stage, in situ reporter) PMID:27486388
- Gr93d (Gustatory receptor 93d): (third instar larval stage, in situ reporter) PMID:27486388

Structure: larval dorsal pharyngeal gustatory receptor neuron DP3
Gustatory receptor neuron of the larval dorsal pharyngeal sense organ (Choi et al., 2016). There is one of these cells per hemisphere and it expresses Gr2a, Gr23a, Gr57a and Gr93d (Choi et al., 2016). This neuron projects to the subesophageal ganglion (Choi et al., 2016).
Identifier: FBbt:00047432
Synonyms: GRN DP3; larval gustatory receptor neuron of the epiphysis DP3
Parent terms: is a larval gustatory receptor neuron of the dorsal pharyngeal sense organ
